microRNA set: mir-3156
Organism: Homo sapiens
Source: miEAA, miRBase Family precursor

microRNAs (3):
hsa-mir-3156-1, hsa-mir-3156-2, hsa-mir-3156-3
